pheromone sensitivity: absent (WHWLQLKPGQPMY)
Saccharomyces cerevisiae S288C, Saccharomyces Genome Database phenotype annotations

Parent terms: is a pheromone sensitivity: absent

Genes whose perturbation gives this phenotype (7):
- SIR3 (chromatin-silencing protein SIR3): conditional, classical genetics, elevated temperature (34°C) PMID:6993497
- SIR4 (chromatin-silencing protein SIR4): conditional, classical genetics, elevated temperature (34°C) PMID:6993497
- STE11 (mitogen-activated protein kinase kinase kinase STE11): conditional, classical genetics, elevated temperature (34°C) PMID:6993497
- STE12 (homeodomain family transcription factor STE12): conditional, classical genetics, elevated temperature (34°C) PMID:6993497
- STE2 (alpha-factor pheromone receptor STE2): conditional, classical genetics, elevated temperature (34°C) PMID:6993497
- STE5 (Ste5p): conditional, classical genetics, elevated temperature (34°C) PMID:6993497
- STE7 (mitogen-activated protein kinase kinase STE7): conditional, classical genetics, elevated temperature (34°C) PMID:6993497
